metatarsus
Drosophila melanogaster, Alliance of Genome Resources curated wild-type expression

The first of the tarsal segments of the adult leg. It is located between the tibia and the second tarsal segment and is longer than the other tarsal segments. It has 8 longitudinal rows of bristles around the circumference.

Identifier: FBbt:00004648
Synonyms: 1st tarsal segment; basitarsus; first segment of the tarsus; first tarsal segment; tarsal segment 1
Parent terms: is a tarsal segment
Child terms with annotated genes: prothoracic metatarsus (7); mesothoracic metatarsus (1)

Genes expressed here (11):
- dac (dachshund): (prepupal stage P3, immunohistochemistry) PMID:23197370
- caps (capricious): (third instar larval stage, in situ reporter) PMID:17655839
- bab2 (bric a brac 2): (prepupal stage P3, immunohistochemistry) PMID:23197370
- smid (smallminded): (adult stage, in situ reporter) PMID:8788252
- Scr (Sex combs reduced): (prepupal stage P3, immunohistochemistry) PMID:23197370
- disco (disconnected): (third instar larval stage, in situ reporter) PMID:19756755
- Dll (Distal-less): (third instar larval stage, immunohistochemistry) PMID:19756755
- fj (four-jointed): (prepupal stage P3, immunohistochemistry) PMID:14757640
- fru (fruitless): (adult stage, in situ reporter) PMID:15211467
- bib (big brain): (prepupal stage P4, in situ reporter) PMID:21527259
- Ser (Serrate): (late third instar larval stage, immunohistochemistry) PMID:11714676

Further genes annotated to more specific terms (6):
CheA29a, CheB42a, dsx, Ir56d, shg, stan
